regulation of fibroblast apoptotic process
Mus musculus, Gene Ontology annotations

Any process that modulates the frequency, rate or extent of fibroblast apoptotic process.

Identifier: GO:2000269
Parent terms: is a regulation of apoptotic process
Regulates: regulates fibroblast apoptotic process
Child terms with annotated genes: negative regulation of fibroblast apoptotic process (9); positive regulation of fibroblast apoptotic process (8)
Aspect: biological process
Evidence codes: IEA electronic annotation; IGI genetic interaction; ISO sequence orthology; ISS sequence or structural similarity

Genes annotated directly (3):
- Xrcc2 (X-ray repair complementing 2): acts upstream of or within, IGI with Trp53 PMID:17116431
- Ier3ip1 (immediate early response 3 interacting protein 1): involved in, ISS; IEA; ISO
- Trp53 (transformation related protein 53): acts upstream of or within, IGI with Xrcc2 PMID:17116431

Further genes annotated to more specific terms (16):
- Api5 (apoptosis inhibitor 5)
- Bcl2l11 (BCL2 like 11)
- Bid (BH3 interacting domain death agonist)
- Btg1 (BTG anti-proliferation factor 1)
- Cfdp1 (craniofacial development protein 1)
- Chd8 (chromodomain helicase DNA binding protein 8)
- Ddias (DNA damage-induced apoptosis suppressor)
- Gas6 (growth arrest specific 6)
- Pik3ca (phosphatidylinositol-4,5-bisphosphate 3-kinase catalytic subunit alpha)
- Pik3cg (phosphatidylinositol-4,5-bisphosphate 3-kinase catalytic subunit gamma)
- Prdm11 (PR domain containing 11)
- Sfrp1 (secreted frizzled-related protein 1)
- Sirt1 (sirtuin 1)
- Socs1 (suppressor of cytokine signaling 1)
- Stk17b (serine/threonine kinase 17b (apoptosis-inducing))
- Trp63 (transformation related protein 63)
